microRNA set: NONHSAG044685
Species: Homo sapiens
Database: miEAA, NPInter mature

microRNAs (17):
- hsa-miR-320b
- hsa-miR-519d-3p
- hsa-miR-374a-3p
- hsa-miR-93-3p
- hsa-miR-520c-3p
- hsa-miR-374b-3p
- hsa-miR-6884-5p
- hsa-miR-186-3p
- hsa-miR-154-3p
- hsa-miR-20b-3p
- hsa-miR-215-5p
- hsa-miR-526b-3p
- hsa-miR-376c-3p
- hsa-miR-520a-5p
- hsa-miR-192-3p
- hsa-miR-520b-3p
- hsa-miR-340-5p
